CCNK-related neurodevelopmental disorder-severe intellectual disability-facial dysmorphism syndrome
Homo sapiens, GenCC gene-disease validity submissions

Identifier: MONDO:0035775

Genes (1):
- CCNK (cyclin K): supportive (autosomal dominant, Orphanet) PMID:30122539
